# retinol metabolic process

Organism: Homo sapiens
Source: Harmonizome dataset GO Biological Process Annotations 2025
Set type: biological process
Association: gene-biological process associations from curated gene annotations
Measurement: association by literature curation

The chemical reactions and pathways involving retinol, one of the three compounds that makes up vitamin A. (Gene Ontology, GO_0042572)

Genes (24):
- RBP4 (retinol binding protein 4)
- SDR9C7 (short chain dehydrogenase/reductase family 9C member 7)
- SDR16C5 (short chain dehydrogenase/reductase family 16C member 5)
- RDH11 (retinol dehydrogenase 11)
- CYP3A4 (cytochrome P450 family 3 subfamily A member 4)
- CYP1A2 (cytochrome P450 family 1 subfamily A member 2)
- RDH10 (retinol dehydrogenase 10)
- ADH6 (alcohol dehydrogenase 6 (class V))
- ADH1C (alcohol dehydrogenase 1C (class I), gamma polypeptide)
- CYP1A1 (cytochrome P450 family 1 subfamily A member 1)
- LRAT (lecithin retinol acyltransferase)
- DHRS3 (dehydrogenase/reductase 3)
- LOC107987479 (cytochrome P450 2D6)
- ADH7 (alcohol dehydrogenase 7 (class IV), mu or sigma polypeptide)
- HSD17B6 (hydroxysteroid 17-beta dehydrogenase 6)
- RDH12 (retinol dehydrogenase 12)
- DHRS9 (dehydrogenase/reductase 9)
- CYP1B1 (cytochrome P450 family 1 subfamily B member 1)
- RDH8 (retinol dehydrogenase 8)
- RDH16 (retinol dehydrogenase 16)
- CYP27C1 (cytochrome P450 family 27 subfamily C member 1)
- ADH1B (alcohol dehydrogenase 1B (class I), beta polypeptide)
- RETSAT (retinol saturase)
- ADH1A (alcohol dehydrogenase 1A (class I), alpha polypeptide)

Link: http://amigo.geneontology.org/amigo/term/GO:0042572
